SARS perturbation; 388 Up Genes from GEN3VA; Human airway epithelium (HAE) cells; Accession: GSE47961 Platform: GPL6480; Entry 4
Homo sapiens, Enrichr library COVID-19 Related Gene Sets 2021

Study: GSE47961
Set type: gene sets from coronavirus studies: infection signatures, host interactors and screen hits
Resource: https://maayanlab.cloud/covid19/

Genes (342):
AADAC, AANAT, ABCA12, ACE2, ACTL9, ADAM21, ADAM8, ADAR, ADM, AIM2, ALOX5AP, ANGPTL4, APBB1IP, APOBEC3A, APOBEC3B, AREG, ARL4D, ASPDH, ATF3, B3GNT6, BACH2, BATF2, BCL2A1, BEST1, BGN,
BHLHE40, BST2, C1QA, C1QTNF1, C1S, C4BPB, CADPS, CAPN14, CCL20, CCL5, CCR8, CCRL2, CD274, CD300E, CD38, CD55, CD68, CD80, CD84, CD8A, CDC42EP2, CERCAM, CGA, CGB1, CHRNB3,
CLDN10, COX4I2, CREB5, CSF3, CSRNP1, CTRC, CXCL1, CXCL10, CXCL11, CXCL2, CXCL3, CXCL6, CXCL8, CXCL9, CYTIP, DDX60, DDX60L, DHX58, DRD3, DTX3L, DUOX2, DUOXA2, DUSP1, DUSP2, DUSP5,
DUSP6, EDAR, EDN1, EDN2, EGR1, EGR2, EGR3, EGR4, EIF2AK2, ELANE, EPSTI1, EREG, ETV3, ETV7, FADS2, FANCA, FBXO39, FCER1A, FCHSD1, FGF2, FGFBP1, FOS, FOSB, FOSL1, FTCDNL1,
FZD8, GADD45B, GAL3ST1, GALR2, GBP1, GBP4, GBP5, GDF15, GEM, GLYCTK, GMPR, GPR21, GPR3, GPR31, GRIK5, GSC, GZMH, HBE1, HBEGF, HDAC9, HERC5, HERC6, HES1, HESX1, HHIP,
HK3, HRC, HSD11B1, HSH2D, HSPA6, HTR2B, HTR3E, HUNK, IDO1, IER2, IER3, IFI27, IFI35, IFI44, IFI44L, IFI6, IFIH1, IFIT1, IFIT2, IFIT3, IFIT5, IFITM1, IFITM2, IFITM3, IFNA10,
IFNA5, IFNB1, IFNL1, IFNL2, IFNL3, IL12B, IL17C, IL1RN, IL20, IL33, IL33R, IL36G, IL4I1, IL6, INSL4, INSM2, IRF7, IRF9, ISG15, ISG20, ITGA9, ITGAM, JPH2, JUN, JUNB,
KLF4, KLF6, KLHDC7B, KLK7, KRT24, KRT27, KRT6A, KRT6B, KRTAP4-6, KRTAP9-9, LAG3, LAMP3, LAMP5, LAP3, LGALS9, LGALS9C, LIF, LIX1, LONRF3, LRRC4B, LY6E, LY6G5B, MAFF, MALL, MLKL,
MOGAT1, MSX2, MUC13, MX1, MX2, MYH7, MYO16, MYO7B, NCF1, NCOA7, NLRC5, NPBWR2, NPFFR2, NR4A1, NR4A2, NT5C3A, NXNL1, OAS1, OAS2, OAS3, OASL, OBP2B, OLFM1, OR2B6, OR2J2,
OR3A3, OR4X2, OR8D1, PAEP, PARP12, PARP14, PARP9, PARVG, PDE4B, PGLYRP3, PIK3AP1, PIPOX, PLA2G4F, PLSCR1, PLXNB3, PMAIP1, PML, PNMA3, PNPLA5, PNPT1, POU6F2, PPM1J, PPM1K, PRAM1, PRDM1,
PTGS2, PTPRH, PTPRR, PTX3, RASD1, RASGRP3, RBM11, RFPL1, RGR, RGS1, RIGI, RNF144A, RNF213, RSAD2, RTP4, S100P, SAA1, SAA2, SAMD9, SAMD9L, SCN5A, SCTR, SDR9C7, SERPINA9, SERPING1,
SIK1, SLC15A3, SLC22A6, SLC25A28, SLC4A5, SLC5A8, SLC6A14, SLC6A17, SLC6A4, SLCO4A1, SOCS1, SOCS3, SP110, SPARCL1, SPDEF, SPDYA, SPRR1A, SPRR1B, SPRR2D, SPRR3, SSTR2, STAB1, STAT1, STAT2, STC1,
TACR3, TAGAP, TAP1, TDRD7, TESC, TGM1, THEMIS2, TLR2, TMEM140, TMEM204, TMEM72, TNF, TNFAIP3, TNFAIP6, TNFRSF8, TNFSF13B, TNFSF14, TNFSF4, TNIP3, TOR1B, TRIM14, TRIM21, TRIM22, TRIM25, TRIM31,
TRIML2, TRPC7, TYMP, UBE2L6, UBQLNL, UGT3A2, USP18, WFDC9, WNT10B, WNT2B, WSCD2, XAF1, ZBP1, ZBTB47, ZC3H12A, ZFP36, ZNFX1
